# Acne

Organism: Homo sapiens
Source: Enrichr library GeDiPNet 2023
Set type: genes associated with a disease
Resource: http://gedipnet.bicnirrh.res.in/

Genes (65):
ABCC6, ADORA2A-AS1, AGA, AIP, ARVCF, C4A, CCR1, CDH23, COMT, CSTPP1, DNAH11, ECM1, EEF1D, ENPP1, ERAP1, ESR1, FAS, FGFR2, FIRRM, GP1BB, GPR101, H6PD, HIRA, HLA-B, HPGD,
HSD3B2, IL10, IL12A, IL12A-AS1, IL23R, JMJD1C, KLRC4, LHCGR, LPIN2, LYPLAL1-DT, MEFV, MEIS2, NLRP3, NOD2, NR3C1, PAPSS2, PCNX3, PINX1, POR, PRKACA, PSTPIP1, RREB1, SEC24C, SEMA4B, SH3PXD2B,
SLCO2A1, STAT4, SUGCT, TBX1, TLR4, TTN, TTN-AS1, UBAC2, UBE2E1, UFD1, USP8, WNT10A, WNT4, XIAP, XYLT1
